Gene list: GOBP_POSITIVE_REGULATION_OF_D_GLUCOSE_TRANSMEMBRANE_TRANSPORT
Species: Homo sapiens
Database: MSigDB 2026.2.Hs, GO biological process
Description: positive regulation of D-glucose transmembrane transport
Exact source: GO:0010828

Members (39):
- APPL1 (adaptor protein, phosphotyrosine interacting with PH domain and leucine zipper 1)
- ITLN1 (intelectin 1)
- INSR (insulin receptor)
- IGF1 (insulin like growth factor 1)
- OPN3 (opsin 3)
- GH1 (growth hormone 1)
- FGF21 (fibroblast growth factor 21)
- BRAF (B-Raf proto-oncogene, serine/threonine kinase)
- SORBS1 (sorbin and SH3 domain containing 1)
- AKT1 (AKT serine/threonine kinase 1)
- PTPN11 (protein tyrosine phosphatase non-receptor type 11)
- RHOQ (ras homolog family member Q)
- CREBL2 (cAMP responsive element binding protein like 2)
- C1QTNF12 (C1q and TNF related 12)
- CAPN10 (calpain 10)
- PTPRM (protein tyrosine phosphatase receptor type M)
- ADIPOQ (adiponectin, C1Q and collagen domain containing)
- ERFE (erythroferrone)
- C3 (complement C3)
- IRS2 (insulin receptor substrate 2)
- ARPP19 (cAMP regulated phosphoprotein 19)
- OSBPL8 (oxysterol binding protein like 8)
- PRKCI (protein kinase C iota)
- PTH (parathyroid hormone)
- ZDHHC7 (zDHHC palmitoyltransferase 7)
- POU4F2 (POU class 4 homeobox 2)
- PIK3R1 (phosphoinositide-3-kinase regulatory subunit 1)
- NFE2L2 (NFE2 like bZIP transcription factor 2)
- FGF19 (fibroblast growth factor 19)
- INS (insulin)
- C2CD5 (C2 calcium dependent domain containing 5)
- CLTCL1 (clathrin heavy chain like 1)
- CLIP3 (CAP-Gly domain containing linker protein 3)
- IRS1 (insulin receptor substrate 1)
- NR4A3 (nuclear receptor subfamily 4 group A member 3)
- RAP1A (RAP1A, member of RAS oncogene family)
- OCLN (occludin)
- MIR223 (microRNA 223)
- AKT2 (AKT serine/threonine kinase 2)
